Large Drosha complex
Homo sapiens, Harmonizome dataset CORUM Protein Complexes

Link: http://mips.helmholtz-muenchen.de/genre/proj/corum/complexdetails.html?id=1332
Set type: protein complex
Association: protein-protein complex associations from curated complexes
Measurement: association by literature curation

Genes (20):
- HNRNPM (heterogeneous nuclear ribonucleoprotein M)
- HNRNPDL (heterogeneous nuclear ribonucleoprotein D like)
- HNRNPH1 (heterogeneous nuclear ribonucleoprotein H1)
- TARDBP (TAR DNA binding protein)
- EWSR1 (EWS RNA binding protein 1)
- HNRNPUL1 (heterogeneous nuclear ribonucleoprotein U like 1)
- DHX15 (DEAH-box helicase 15)
- FUS (FUS DNA/RNA binding protein)
- SRPK1 (SRSF protein kinase 1)
- DDX1 (DEAD-box helicase 1)
- DDX5 (DEAD-box helicase 5)
- DGCR8 (DGCR8 microprocessor complex subunit)
- ILF2 (interleukin enhancer binding factor 2)
- DROSHA (drosha ribonuclease III)
- HNRNPU (heterogeneous nuclear ribonucleoprotein U)
- TAF15 (TATA-box binding protein associated factor 15)
- ILF3 (interleukin enhancer binding factor 3)
- DDX17 (DEAD-box helicase 17)
- RALY (RALY heterogeneous nuclear ribonucleoprotein)
- DDX3X (DEAD-box helicase 3 X-linked)
